Set: Chromosome 12p deletion
Species: Homo sapiens
Database: Enrichr library Rare Diseases AutoRIF Gene Lists
Set type: genes associated with a disease
Resource: https://amp.pharm.mssm.edu/geneshot/

Genes (19):
- NRXN1 (neurexin 1)
- CD33 (CD33 molecule)
- CD34 (CD34 molecule)
- MKI67 (marker of proliferation Ki-67)
- PDE3A (phosphodiesterase 3A)
- CDKN1B (cyclin dependent kinase inhibitor 1B)
- CREBL2 (cAMP responsive element binding protein like 2)
- RARA (retinoic acid receptor alpha)
- CD27 (CD27 molecule)
- GRIN2B (glutamate ionotropic receptor NMDA type subunit 2B)
- PML (PML nuclear body scaffold)
- CD7 (CD7 molecule)
- RUNX1T1 (RUNX1 partner transcriptional co-repressor 1)
- ETV6 (ETS variant transcription factor 6)
- FLT3 (fms related receptor tyrosine kinase 3)
- ERG (ETS transcription factor ERG)
- MANSC1 (MANSC domain containing 1)
- RUNX1 (RUNX family transcription factor 1)
- SOX5 (SRY-box transcription factor 5)
